microRNA set: TERT-RMRP complex (GO:1990572)
Species: Homo sapiens
Database: miEAA, GO Annotations indirect mature

microRNAs (33):
- hsa-miR-197-3p
- hsa-miR-3064-5p
- hsa-miR-1255b-5p
- hsa-miR-143-3p
- hsa-miR-6740-3p
- hsa-miR-181a-5p
- hsa-miR-4712-3p
- hsa-miR-138-5p
- hsa-miR-4733-3p
- hsa-miR-6088
- hsa-miR-6776-3p
- hsa-miR-3620-3p
- hsa-miR-193b-3p
- hsa-miR-346
- hsa-miR-206
- hsa-miR-6760-3p
- hsa-miR-4758-3p
- hsa-miR-422a
- hsa-miR-4770
- hsa-miR-1226-3p
- hsa-miR-335-5p
- hsa-miR-498-5p
- hsa-miR-3682-3p
- hsa-miR-1207-5p
- hsa-miR-1255a
- hsa-miR-512-5p
- hsa-miR-3161
- hsa-miR-532-5p
- hsa-miR-1182
- hsa-miR-4323
- hsa-miR-3605-5p
- hsa-miR-7112-3p
- hsa-miR-1266-5p
